Relations of Homo sapiens FRA10AC1 in curated interaction databases, through Pathway Commons

FRA10AC1 interacts with ADPRS (IntAct/BioGRID/HPRD) [PMID 16169070]; ALOX5AP (IntAct/BioGRID) [PMID 28514442]; C7orf25 (IntAct/BioGRID/HPRD) [PMID 16169070]; CEBPZ (HPRD) [PMID 16169070]; CHERP (IntAct/BioGRID) [PMID 22365833]; CLIC1 (BioGRID) [PMID 26344197]; CWC27 (IntAct/BioGRID) [PMID 22365833]; EEF1D (IntAct/BioGRID/HPRD) [PMID 16169070]; ESS2 (IntAct/BioGRID) [PMID 22365833, 28514442, 33961781, 34694367]; FGF9 (IntAct/BioGRID) [PMID 28514442, 33961781]; FUOM (IntAct/BioGRID) [PMID 28514442]; GATD3 (IntAct/HPRD) [PMID 16169070]; GDPD2 (IntAct/BioGRID/HPRD) [PMID 16169070]; GLRX3 (IntAct/BioGRID) [PMID 16169070]; HABP4 (IntAct/HPRD) [PMID 16169070]; IK (IntAct/BioGRID) [PMID 22365833]; KASH5 (BioGRID) [PMID 25416956]; KTN1 (IntAct/BioGRID) [PMID 30021884]; LENG1 (IntAct/BioGRID) [PMID 26186194, 28514442]; MAP3K12 (IntAct/BioGRID/HPRD) [PMID 16169070]; MFAP1 (IntAct/BioGRID) [PMID 22365833]; MOB2 (IntAct/BioGRID) [PMID 32296183]; MSL1 (BioGRID) [PMID 33961781]; MTUS2 (IntAct/BioGRID) [PMID 28514442, 33961781]; NKAP (IntAct/BioGRID) [PMID 22365833].
FRA10AC1 interacts with OIP5 (BioGRID) [PMID 33961781]; PITHD1 (BioGRID) [PMID 33961781]; PLPPR4 (BioGRID/HPRD) [PMID 16169070]; PRPF3 (IntAct/BioGRID) [PMID 22365833]; PRPF40A (IntAct/BioGRID) [PMID 22365833]; PSENEN (BioGRID) [PMID 33961781]; SAP30BP (IntAct/BioGRID) [PMID 22365833]; SF3B2 (IntAct/BioGRID) [PMID 22365833]; SGO1 (BioGRID) [PMID 33961781]; SNX27 (BioGRID) [PMID 34315543]; THOC1 (IntAct/BioGRID) [PMID 22365833]; TRIM41 (IntAct/BioGRID) [PMID 25416956, 31515488]; TTC14 (IntAct/BioGRID) [PMID 22365833]; U2AF1 (IntAct/BioGRID) [PMID 22365833]; UBA1 (BioGRID) [PMID 35271311]; VPS29 (IntAct/BioGRID/HPRD) [PMID 16169070]; WASF3 (IntAct/BioGRID) [PMID 28514442]; XPO1 (BioGRID) [PMID 26673895]; ZCCHC10 (IntAct/BioGRID) [PMID 22365833]; ZNF830 (IntAct/BioGRID) [PMID 22365833]; ZRANB1 (BioGRID) [PMID 35944360].